# voltage-gated calcium channel complex

Organism: Homo sapiens
Source: Gene Ontology annotations
Aspect: cellular component
Evidence codes: IBA biological aspect of ancestor; IDA direct assay; IEA electronic annotation; IGI genetic interaction; ISS sequence or structural similarity; NAS non-traceable author statement; TAS traceable author statement

A protein complex that forms a transmembrane channel through which calcium ions may pass in response to changes in membrane potential.

Genes annotated directly (29):
- CACNG4 (calcium voltage-gated channel auxiliary subunit gamma 4): part of, IEA
- CACNA2D3 (calcium voltage-gated channel auxiliary subunit alpha2delta 3): part of, IBA
- CACNA1D (calcium voltage-gated channel subunit alpha1 D): part of, IDA PMID:11160515; IEA; IBA
- PDE4D (phosphodiesterase 4D): part of, ISS (part of heart)
- CACNA2D2 (calcium voltage-gated channel auxiliary subunit alpha2delta 2): part of, IBA
- CACNB4 (calcium voltage-gated channel auxiliary subunit beta 4): part of, IDA PMID:11880487; IDA PMID:16525042; IEA; IBA
- STAC3 (SH3 and cysteine rich domain 3): part of, ISS; IEA
- CACNG7 (calcium voltage-gated channel auxiliary subunit gamma 7): part of, NAS PMID:11170751
- CACNA1S (calcium voltage-gated channel subunit alpha1 S): part of, IDA PMID:9852570; IEA; IBA
- CACNA1E (calcium voltage-gated channel subunit alpha1 E): part of, TAS PMID:8071363; IEA; IBA
- CACNG1 (calcium voltage-gated channel auxiliary subunit gamma 1): part of, IEA
- CACNA1B (calcium voltage-gated channel subunit alpha1 B): part of, TAS PMID:1321501; IEA; IBA
- CACHD1 (cache domain containing 1): part of, IBA
- PDE4B (phosphodiesterase 4B): part of, ISS (part of heart)
- CACNA1A (calcium voltage-gated channel subunit alpha1 A): part of, IEA; IBA
- CACNG6 (calcium voltage-gated channel auxiliary subunit gamma 6): part of, NAS PMID:11170751
- CACNA1I (calcium voltage-gated channel subunit alpha1 I): part of, IEA; IBA
- CACNA2D1 (calcium voltage-gated channel auxiliary subunit alpha2delta 1): part of, IDA PMID:11160515; IDA PMID:17224476; IEA
- CACNB2 (calcium voltage-gated channel auxiliary subunit beta 2): part of, IDA PMID:17224476; IEA; IBA
- CACNA1G (calcium voltage-gated channel subunit alpha1 G): part of, TAS PMID:9495342; IEA; ISS; IBA
- CACNB1 (calcium voltage-gated channel auxiliary subunit beta 1): part of, TAS PMID:1385409; IGI with CACNA1A, CACNA2D1 PMID:21883149; IEA; IBA
- CACNG3 (calcium voltage-gated channel auxiliary subunit gamma 3): part of, NAS PMID:10221464
- CACNA1F (calcium voltage-gated channel subunit alpha1 F): part of, IDA PMID:15897456; IEA; IBA
- CACNB3 (calcium voltage-gated channel auxiliary subunit beta 3): part of, IDA PMID:11160515; TAS PMID:8119293; IEA; IBA
- CACNG8 (calcium voltage-gated channel auxiliary subunit gamma 8): part of, NAS PMID:11170751
- CACNA2D4 (calcium voltage-gated channel auxiliary subunit alpha2delta 4): part of, IDA (part of paneth cell of epithelium of small intestine; part of erythroblast; part of liver; part of zona reticularis of adrenal gland; part of basophil) PMID:12181424; IBA
- CACNA1C (calcium voltage-gated channel subunit alpha1 C): part of, IDA PMID:12130699; IDA PMID:17224476; IEA; IBA
- CACNG2 (calcium voltage-gated channel auxiliary subunit gamma 2): part of, TAS PMID:10221464; IEA
- CACNA1H (calcium voltage-gated channel subunit alpha1 H): part of, TAS PMID:10861024; IEA; IBA

Further genes annotated to more specific terms (17):
- CATSPER1 (cation channel sperm associated 1)
- CATSPER2 (cation channel sperm associated 2)
- CATSPER3 (cation channel sperm associated 3)
- CATSPER4 (cation channel sperm associated 4)
- CATSPERB (catsper channel auxiliary subunit beta)
- CATSPERD (catsper channel auxiliary subunit delta)
- CATSPERE (catsper channel auxiliary subunit epsilon)
- CATSPERG (catsper channel auxiliary subunit gamma)
- CATSPERH (catsper channel auxiliary subunit eta)
- CATSPERQ (catsper channel auxiliary subunit theta)
- CATSPERT (catsper channel auxiliary subunit tau)
- CATSPERZ (catsper channel auxiliary subunit zeta)
- EFCAB9 (EF-hand calcium binding domain 9)
- FKBP1A (FKBP prolyl isomerase 1A)
- HSPA2 (heat shock protein family A (Hsp70) member 2)
- RYR1 (ryanodine receptor 1)
- RYR2 (ryanodine receptor 2)

Identifier: GO:0005891
Synonyms: voltage gated calcium channel complex; voltage-dependent calcium channel complex; voltage-sensitive calcium channel complex
Parent terms: is a calcium channel complex; is a plasma membrane protein complex
Child terms with annotated genes: CatSper complex (14); ryanodine receptor complex (3); L-type voltage-gated calcium channel complex (14)
